Melena
Homo sapiens, Human Phenotype Ontology gene annotations

The passage of blackish, tarry feces associated with gastrointestinal hemorrhage. Melena occurs if the blood remains in the colon long enough for it to be broken down by colonic bacteria. One degradation product, hematin, imbues the stool with a blackish color. Thus, melena generally occurs with bleeding from the upper gastrointestinal tract (e.g., stomach ulcers or duodenal ulcers), since the blood usually remains in the gut for a longer period of time than with lower gastrointestinal bleeding.

Identifier: HP:0002249
Parent terms: is a Gastrointestinal hemorrhage; is a Bloody diarrhea

Genes with this phenotype in their diseases (23):
- KIF23 (kinesin family member 23): Congenital dyserythropoietic anemia type III (ORPHA:98870, occasional)
- MEN1 (menin 1): Multiple endocrine neoplasia type 1 (ORPHA:652, occasional)
- ITGA2 (integrin subunit alpha 2): Fetal and neonatal alloimmune thrombocytopenia (ORPHA:853, occasional)
- CDKN2B (cyclin dependent kinase inhibitor 2B): Multiple endocrine neoplasia type 1 (ORPHA:652, occasional)
- F8 (coagulation factor VIII): hemophilia A (OMIM:306700, 19/151)
- ATRX (ATRX chromatin remodeler): Neuroendocrine tumor of stomach (ORPHA:100075, occasional)
- WAS (WASP actin nucleation promoting factor): Wiskott-Aldrich syndrome (OMIM:301000)
- CDKN1B (cyclin dependent kinase inhibitor 1B): Multiple endocrine neoplasia type 1 (ORPHA:652, occasional)
- ITGA2B (integrin subunit alpha 2b): Fetal and neonatal alloimmune thrombocytopenia (ORPHA:853, occasional)
- ENG (endoglin): telangiectasia, hereditary hemorrhagic, type 1 (OMIM:187300)
- F9 (coagulation factor IX): hemophilia B (OMIM:306900, 4/31)
- PTEN (phosphatase and tensin homolog): Juvenile polyposis of infancy (ORPHA:79076, frequent)
- GP1BB (glycoprotein Ib platelet subunit beta): Fetal and neonatal alloimmune thrombocytopenia (ORPHA:853, occasional)
- CD109 (CD109 molecule): Fetal and neonatal alloimmune thrombocytopenia (ORPHA:853, occasional)
- BMPR1A (bone morphogenetic protein receptor type 1A): Juvenile polyposis of infancy (ORPHA:79076, frequent)
- GP1BA (glycoprotein Ib platelet subunit alpha): Fetal and neonatal alloimmune thrombocytopenia (ORPHA:853, occasional)
- FAH (fumarylacetoacetate hydrolase): tyrosinemia type I (OMIM:276700, 5/18)
- SPOUT1 (SPOUT domain containing methyltransferase 1): neurodevelopmental disorder with poor growth, seizures, and brain abnormalities (OMIM:621154, 1/1)
- SREBF1 (sterol regulatory element binding transcription factor 1): hereditary mucoepithelial dysplasia (OMIM:158310, occasional)
- ITGB3 (integrin subunit beta 3): Fetal and neonatal alloimmune thrombocytopenia (ORPHA:853, occasional)
- APC (APC regulator of Wnt signaling pathway): gastric adenocarcinoma and proximal polyposis of the stomach (OMIM:619182, 1/5)
- ACVRL1 (activin A receptor like type 1): telangiectasia, hereditary hemorrhagic, type 2 (OMIM:600376, 3/10)
- RACGAP1 (Rac GTPase activating protein 1): Congenital dyserythropoietic anemia type III (ORPHA:98870, occasional)
